Organism: Homo sapiens
Source: Enrichr library PFOCR Pathways 2023
Set type: genes read from a pathway figure of a published paper
Resource: https://pfocr.wikipathways.org/

Genes (9):
- CD4 (CD4 molecule)
- CXCL10 (C-X-C motif chemokine ligand 10)
- CXCL13 (C-X-C motif chemokine ligand 13)
- IFNG (interferon gamma)
- KLHL27 (kelch like family member 27)
- MICA (MHC class I polypeptide-related sequence A)
- MICB (MHC class I polypeptide-related sequence B)
- MILL2
- TH (tyrosine hydroxylase)

Gene set: PMC4225745 F1
Study: PMC4225745
